ANKRD65
Homo sapiens, miEAA, miRTarBase mature

microRNAs (23):
hsa-miR-6887-3p hsa-miR-6795-3p hsa-miR-150-5p hsa-miR-2116-3p hsa-miR-532-3p hsa-miR-4747-3p hsa-miR-6826-3p hsa-miR-629-3p hsa-miR-6729-3p hsa-miR-922 hsa-miR-5193 hsa-miR-4641 hsa-miR-4667-3p hsa-miR-4713-5p hsa-miR-449b-3p hsa-miR-4323 hsa-miR-4692 hsa-miR-4691-3p hsa-miR-4514 hsa-miR-3157-5p hsa-miR-4758-3p hsa-miR-298 hsa-miR-6867-3p
